# phosphatidylcholine acyl-chain remodeling

Organism: Gallus gallus
Source: Gene Ontology annotations
Aspect: biological process
Evidence codes: IBA biological aspect of ancestor; IEA electronic annotation; ISS sequence or structural similarity

Remodeling the acyl chains of phosphatidylcholine, through sequential deacylation and re-acylation reactions, to generate phosphatidylcholine containing different types of fatty acid acyl chains.

Genes annotated directly (1):
- MBOAT2 (membrane bound O-acyltransferase domain containing 2): involved in, ISS; IBA

Genes annotated directly: involved in, IEA (5):
LPCAT3, NR1H3, PLA2G4A, CAPNS2, LPCAT1

Identifier: GO:0036151
Synonyms: phosphatidylcholine acyl-chain remodelling
Parent terms: is a phosphatidylcholine metabolic process
